# MAFA (part 2 of 3)

Organism: Homo sapiens
Source: Harmonizome dataset MotifMap Predicted Transcription Factor Targets
Set type: transcription factor
Association: target gene-transcription factor associations predicted using known transcription factor binding site motifs
Measurement: association by computational motif search

v-maf avian musculoaponeurotic fibrosarcoma oncogene homolog A. MAFA is a transcription factor that binds RIPE3b, a conserved enhancer element that regulates pancreatic beta cell-specific expression of the insulin gene (INS; MIM 176730) (Olbrot et al., 2002 [PubMed 12011435]).[supplied by OMIM, Mar 2008] (NCBI Entrez Gene Database, 389692)

Genes, continued:
HDAC8, HDAC9, HDC, HDGFL1, HDIP1, HDLBP, HEATR1, HEATR5B, HEBP1, HECTD1, HECTD2, HECTD3, HECTD4, HELB, HELZ, HELZ2, HEMK2, HEPH, HEPHL1, HERC1, HERC2, HERC2P9, HERC5, HERPUD1, HES5,
HES6, HES7, HEXB, HEXD, HEXIM1, HEY1, HEY2, HFE, HGF, HHAT, HHATL, HHEX, HHIP-AS1, HIBCH, HIC2, HIF1A, HIF1AN, HIGD1B, HINFP, HINT2, HIPK3, HIPK4, HIRA, HIRIP3, HIVEP2,
HIVEP3, HJURP, HK1, HK3, HKDC1, HLA-B, HLA-C, HLA-DQA1, HLA-DQB1, HLA-L, HM13, HM13-AS1, HMCN1, HMG20A, HMG20B, HMGA1, HMGB3, HMGB4, HMGCLL1, HMGCR, HMGXB4, HMMR, HMOX1, HNF1A, HNF1B,
HNF4A, HNF4G, HNRNPA0, HNRNPAB, HNRNPH2, HNRNPH3, HNRNPM, HNRNPUL1, HOMER2, HOMEZ, HOOK1, HORMAD1, HORMAD2, HOTAIRM1, HOXA10-HOXA9, HOXA3, HOXA4, HOXA9, HOXB2, HOXB3, HOXB4, HOXB5, HOXB8, HOXC13, HOXC5,
HOXC9, HOXD11, HOXD12, HOXD3, HOXD8, HP1BP3, HPCAL1, HPD, HPN-AS1, HPS1, HPS5, HPSE, HPSE2, HPX, HPYR1, HRCT1, HRG, HRH1, HRH2, HRH3, HRH4, HRK, HROB, HS1BP3, HS2ST1,
HS3ST1, HS3ST2, HS3ST3B1, HS3ST4, HS3ST5, HS3ST6, HS6ST2-AS1, HS6ST3, HSD11B1, HSD11B2, HSD17B1, HSD17B4, HSD3B2, HSD3B7, HSF1, HSF2, HSP90AB1, HSPA12B, HSPA14, HSPA4L, HSPA6, HSPA8, HSPA9, HSPB2, HSPB2-C11orf52,
HSPB6, HSPG2, HSPH1, HTR1A, HTR1D, HTR1E, HTR2A, HTR2B, HTR3A, HTR4, HTRA1, HUS1B, HUWE1, HVCN1, HYAL1, HYAL2, HYAL6P, HYCC1, HYDIN, HYI, ICA1L, ICAM3, ICOS, ICOSLG, ID4,
IDE, IDH1, IDH3A, IDH3G, IDO1, IDO2, IDS, IER5, IER5L, IFFO1, IFI16, IFI30, IFI35, IFI6, IFIT1, IFIT2, IFIT3, IFITM1, IFITM5, IFNA1, IFNA21, IFNA6, IFNA8, IFNB1, IFNG,
IFNK, IFNL4, IFNLR1, IFRD2, IFT122, IFT172, IFT25, IFT27, IFT38, IFT43, IFT56, IFT81, IFT88, IGBP1, IGDCC3, IGF1R, IGF2, IGF2BP2-AS1, IGF2BP3, IGFALS, IGFBP2, IGFBP4, IGFBP6, IGFL1, IGFN1,
IGHD, IGHE, IGLON5, IGSF1, IGSF11-AS1, IGSF21, IGSF22, IGSF3, IGSF8, IGSF9B, IK, IKBKB, IKBKG, IKZF1, IKZF3, IKZF4, IL10RA, IL10RB, IL11RA, IL12RB2, IL13RA2, IL16, IL17F, IL17RB, IL17RC,
IL18BP, IL18R1, IL19, IL1R1, IL1R2, IL1RAPL1, IL1RN, IL2, IL20RA, IL20RB, IL21R, IL23R, IL24, IL25, IL26, IL2RA, IL2RG, IL33R, IL34, IL36R, IL36RN, IL37, IL38, IL40, IL5,
IL5RA, IL6R, IL7R, ILF2, ILF3, ILKAP, ILRUN, IMMP1L, IMMP2L, IMMT, IMP3, IMP4, IMPDH1, INA, INF2, ING2, INHBA-AS1, INMT, INMT-MINDY4, INO80, INO80C, INPP1, INPP4B, INPP5B, INPP5D,
INPP5J, INPP5K, INPPL1, INS-IGF2, INSIG1, INSR, INSRR, INSYN1, INSYN2A, INSYN2B, INTS1, INTS11, INTS13, INTS14, INTS2, INTS4, INTS6, INTS6L, INTS9, IP6K1, IPCEF1, IPMK, IPO11, IPO13, IPO4,
IPO5, IPO7, IPO9, IQCF4P, IQCF5, IQCH-AS1, IQCJ, IQCJ-SCHIP1, IQGAP1, IQGAP2, IQGAP3, IQSEC2, IQSEC3, IRAG1, IRAK1, IRF1, IRF3, IRF4, IRF5, IRF6, IRF7, IRF8, IRF9, IRGQ, IRX1,
IRX2, IRX3, IRX4, ISCA1, ISCU, ISG20, ISG20L2, ISM2, ITCH, ITFG1, ITGA1, ITGA2, ITGA3, ITGA4, ITGA5, ITGA9, ITGAD, ITGAL, ITGAM, ITGAV, ITGB2, ITGB3BP, ITGB4, ITGB5, ITGB7,
ITIH1, ITIH3, ITIH4, ITIH5, ITPA, ITPK1-AS1, ITPKB, ITPR1, ITPR2, ITPR3, ITPRID1, ITPRIPL1, ITSN1, ITSN2, IVD, IVL, IWS1, IYD, IZUMO1R, JAG1, JAG2, JAK3, JAKMIP3, JAM2, JAML,
JARID2, JAZF1-AS1, JCHAIN, JDP2, JKAMP, JMJD1C, JMJD6, JMJD7, JOSD2, JPH1, JPH3, JPH4, JUP, KALRN, KANK1, KANSL1L, KANSL3, KASH5, KAT14, KAT2B, KAT5, KAT6A, KAT8, KATNBL1, KAZALD1,
KAZN, KBTBD4, KBTBD8, KCNA1, KCNA2, KCNA6, KCNAB1, KCNAB1-AS1, KCNAB1-AS2, KCNAB2, KCNAB3, KCNC1, KCNC2, KCNC3, KCNE2, KCNE3, KCNF1, KCNH1, KCNH3, KCNH5, KCNH6, KCNH8, KCNIP1, KCNIP3, KCNIP4,
KCNIP4-IT1, KCNJ12, KCNJ15, KCNJ16, KCNJ5, KCNK1, KCNK15, KCNK17, KCNK2, KCNK6, KCNMA1, KCNMB1, KCNMB2, KCNMB4, KCNN2, KCNN3, KCNN4, KCNQ1, KCNQ1DN, KCNQ2, KCNQ4, KCNQ5, KCNS2, KCNS3, KCNT2,
KCNV2, KCP, KCTD12, KCTD15, KCTD16, KCTD19, KCTD21, KCTD5, KCTD6, KCTD9, KDELR3, KDM1A, KDM1B, KDM2A, KDM2B, KDM3B, KDM4A, KDM4B, KDM4C, KDM6B, KDM8, KDR, KHDRBS1, KHDRBS3, KHK,
KHNYN, KIAA0232, KIAA0319L, KIAA0586, KIAA0930, KIAA1217, KIAA1328, KIAA1549L, KIAA1614, KIAA1671, KIAA1958, KIAA2013, KICS2, KIF13A, KIF13B, KIF17, KIF18A, KIF18B, KIF1A, KIF1B, KIF21B, KIF26A, KIF2A, KIF2C, KIF4A,
KIF5C, KIF7, KIF9, KIRREL1, KIRREL3, KIRREL3-AS2, KIRREL3-AS3, KISS1, KIT, KITLG, KLC1, KLC2, KLC4, KLF12, KLF13, KLF15, KLF16, KLF6, KLF8, KLHDC2, KLHDC3, KLHDC7A, KLHDC7B, KLHDC8A, KLHL17,
KLHL18, KLHL2, KLHL24, KLHL25, KLHL26, KLHL27, KLHL29, KLHL3, KLHL30, KLHL32, KLHL36, KLHL38, KLHL6, KLHL9, KLK12, KLK3, KLK7, KMO, KMT2E, KMT5A, KMT5B, KNCN, KNDC1, KPLCE, KPNA5,
KPNB1, KPRP, KPTN, KRABD3, KRAS, KREMEN1, KRR1, KRT1, KRT10-AS1, KRT13, KRT16, KRT16P3, KRT17, KRT18, KRT19, KRT19P2, KRT20, KRT23, KRT24, KRT27, KRT28, KRT3, KRT31, KRT33B, KRT34,
KRT37, KRT4, KRT5, KRT6A, KRT7, KRT71, KRT72, KRT74, KRT78, KRT79, KRT8, KRT81, KRT83, KRT84, KRT85, KRT86, KRTAP10-12, KRTAP10-4, KRTAP10-5, KRTAP10-8, KRTAP11-1, KRTAP12-1, KRTAP12-2, KRTAP12-4, KRTAP13-1,
KRTAP13-3, KRTAP13-4, KRTAP17-1, KRTAP19-7, KRTAP2-3, KRTAP2-4, KRTAP20-1, KRTAP23-1, KRTAP24-1, KRTAP25-1, KRTAP3-3, KRTAP4-12, KRTAP4-2, KRTAP4-7, KRTAP4-9, KRTAP5-AS1, KRTAP6-3, KRTAP8-1, KRTAP9-1, KRTAP9-2, KRTAP9-3, KRTAP9-4, KRTAP9-6, KRTAP9-7, KRTAP9-8,
KRTAP9-9, KRTDAP, KSR1, KSR2, KY, L3HYPDH, L3MBTL1, L3MBTL4, LACRT, LACTB, LAD1, LAG3, LAMA4, LAMA5, LAMB1, LAMB2, LAMB3, LAMB4, LAMC1, LAMTOR2, LARGE1, LARP1, LARP1B, LARP6, LATS1,
LAYN, LBR, LBX2-AS1, LCAT, LCE1B, LCE1D, LCE1E, LCE2A, LCE3A, LCE3B, LCE3E, LCE4A, LCMT2, LCN10, LCN2, LCN6, LCN8, LCNL1, LCOR, LDB1, LDB3, LDHAL6A, LDHAL6B, LDHD, LDLR,
LDLRAD3, LDLRAD4, LDLRAD4-AS1, LDLRAP1, LDOC1, LEF1, LEF1-AS1, LEFTY1, LEFTY2, LEKR1, LEMD1, LEMD2, LEMD3, LENEP, LENG1, LEP, LEPR, LEPROT, LEPROTL1, LETM1, LFNG, LGALS12, LGALS7B, LGALS8, LGALS9,
LGALS9C, LGI3, LGI4, LGMN, LGR5, LGR6, LHFPL1, LHFPL2, LHFPL3, LHFPL6, LHPP, LHX4, LHX6, LHX8, LIAT1, LIG3, LILRA6, LILRB2, LIMA1, LIMCH1, LIMD1, LIMD1-AS1, LIME1, LIMK1, LIMS1,
LIMS2, LIN28A, LIN28B, LINC-ROR, LINC00111, LINC00112, LINC00163, LINC00222, LINC00251, LINC00254, LINC00260, LINC00269, LINC00297, LINC00301, LINC00307, LINC00309, LINC00311, LINC00312, LINC00320, LINC00324, LINC00326, LINC00327, LINC00331, LINC00332, LINC00339,
LINC00353, LINC00359, LINC00379, LINC00381, LINC00398, LINC00424, LINC00443, LINC00469, LINC00470, LINC00471, LINC00473, LINC00486, LINC00487, LINC00494, LINC00518, LINC00523, LINC00536, LINC00544, LINC00558, LINC00563, LINC00582, LINC00589, LINC00593, LINC00595, LINC00598,
LINC00601, LINC00608, LINC00609, LINC00619, LINC00632, LINC00642, LINC00649, LINC00658, LINC00667, LINC00673, LINC00693, LINC00696, LINC00837, LINC00838, LINC00840, LINC00841, LINC00856, LINC00871, LINC00880, LINC00885, LINC00886, LINC00892, LINC00896, LINC00898, LINC00899,
LINC00904, LINC00907, LINC00908, LINC00921, LINC00922, LINC00924, LINC00942, LINC00955, LINC01545, LINC01548, LINC01549, LINC01551, LINC01559, LINC01588, LINC01618, LINC01620, LINC01621, LINC02389, LINC02603, LINC02694, LINC02873, LINC02875, LINC02898, LINC02907, LINC02912,
LINC02913, LINC02915, LINC03033, LINC03103, LINGO3, LINGO4, LIPA, LIPC, LIPE, LIPF, LIPG, LIX1L, LLGL2, LLPH, LMAN1L, LMAN2, LMBR1L, LMCD1, LMF1, LMLN, LMNA, LMO7, LMTK2, LNX1-AS1, LNX1-AS2,
LOC100049716, LOC100128239, LOC100128361, LOC100128770, LOC100128993, LOC100129083, LOC100129518, LOC100129617, LOC100129620, LOC100129924, LOC100130238, LOC100130370, LOC100130417, LOC100130451, LOC100130452, LOC100130691, LOC100130880, LOC100130899, LOC100130987, LOC100130992, LOC100131347, LOC100131635, LOC100131691, LOC100132078, LOC100132111,
LOC100132146, LOC100132215, LOC100192426, LOC100240734, LOC100287632, LOC100287944, LOC100288778, LOC100288842, LOC100289092, LOC100289361, LOC100289673, LOC100422737, LOC100505474, LOC100505549, LOC100505658, LOC100505716, LOC100505782, LOC100505835, LOC100505912, LOC100505918, LOC100506124, LOC100506178, LOC100506274, LOC100506321, LOC100506368,
LOC100506388, LOC100506422, LOC100506472, LOC100506713, LOC100506801, LOC100506804, LOC100506834, LOC100506895, LOC100507140, LOC100507156, LOC100507194, LOC100507205, LOC100507377, LOC100507424, LOC100507472, LOC100507557, LOC100507600, LOC100631378, LOC100652770, LOC100996291, LOC100996455, LOC101059948, LOC148709, LOC149373, LOC150776,
LOC151475, LOC151760, LOC152225, LOC154761, LOC154872, LOC157273, LOC158435, LOC221122, LOC253044, LOC257396, LOC283038, LOC283214, LOC283692, LOC283922, LOC284009, LOC284294, LOC284395, LOC284632, LOC284648, LOC284798, LOC284865, LOC284933, LOC284950, LOC285626, LOC285629,
LOC285847, LOC286190, LOC286370, LOC339298, LOC339807, LOC339975, LOC340017, LOC388282, LOC388849, LOC388942, LOC389247, LOC389332, LOC399715, LOC400548, LOC400927, LOC400958, LOC401296, LOC401320, LOC401557, LOC440040, LOC440173, LOC441025, LOC442497, LOC642846, LOC643441,
LOC643542, LOC643923, LOC646743, LOC646999, LOC647323, LOC649133, LOC652276, LOC653160, LOC654841, LOC727896, LOC728743, LOC728989, LOC729506, LOC729911, LOC729950, LOC729966, LOC729987, LOC730102, LOC90834, LOC93432, LONRF3, LORICRIN, LOXHD1, LOXL2, LOXL3,
LPAL2, LPAR4, LPAR5, LPCAT2, LPCAT3, LPIN1, LPIN3, LPP, LRAT, LRATD1, LRATD2, LRCH1, LRCH4, LRFN1, LRFN3, LRFN5, LRG1, LRMDA, LRP1, LRP10, LRP11, LRP2, LRP3, LRP4, LRP8,
LRPPRC, LRR1, LRRC1, LRRC14, LRRC17, LRRC18, LRRC27, LRRC32, LRRC36, LRRC3B, LRRC3C, LRRC4, LRRC43, LRRC45, LRRC4B, LRRC52, LRRC55, LRRC59, LRRC61, LRRC69, LRRC8B, LRRC8C, LRRC8E, LRRFIP1, LRRIQ1,
LRRK1, LRRK2, LRRN4, LRRTM1, LRRTM4, LRSAM1, LRTM1, LSAMP, LSG1, LSM1, LSM12, LSM14A, LSM6, LSM7, LSMEM1, LSP1, LTB4R, LTB4R2, LTBP4, LTBR, LTC4S, LTN1, LTO1, LTV1, LUC7L,
LUC7L2, LUM, LURAP1, LURAP1L, LUZP1, LUZP2, LUZP6, LXN, LY6D, LY6G5B, LY6G5C, LY6G6D, LY6G6E, LY75, LY86, LY96, LYG1, LYG2, LYN, LYNX1, LYPD4, LYPD6, LYPD6B, LYPD8, LYPLAL1,
LYRM4, LYRM7, LYRM9, LYST, LYZL4, LZTR1, LZTS2, LZTS3, MAB21L3, MAB21L4, MACF1, MACROD2, MACROD2-AS1, MACROH2A2, MAD2L2, MADCAM1, MADD, MAEA, MAEL, MAFF, MAGEA4, MAGEA9B, MAGEB1, MAGEB10, MAGEB18,
MAGEB2, MAGEB3, MAGEB4, MAGEB5, MAGEB6, MAGED1, MAGED2, MAGI2, MAGI2-AS2, MAGI2-AS3, MAGI3, MAGOH, MAJIN, MAK, MAL, MAL2, MALT1, MAN1A1, MAN1B1, MAN1C1, MAN2A2, MAN2C1, MANEAL, MANF, MANSC1,
MAP1B, MAP1LC3B, MAP1LC3B2, MAP2, MAP2K5, MAP2K6, MAP2K7, MAP3K1, MAP3K10, MAP3K11, MAP3K12, MAP3K13, MAP3K14, MAP3K15, MAP3K19, MAP3K20-AS1, MAP3K21, MAP3K4, MAP3K5, MAP3K6, MAP3K7CL, MAP3K8, MAP4, MAP4K1, MAP4K4,
MAP7D1, MAP7D2, MAP7D3, MAP9, MAPK1, MAPK11, MAPK12, MAPK13, MAPK3, MAPK4, MAPK8, MAPK8IP1, MAPK8IP2, MAPK8IP3, MAPK9, MAPKAP1, MAPKAPK3, MAPKBP1, MAPRE1, MAPRE2, MAPRE3, MARCHF10, MARCHF3, MARCHF5, MARCHF6,
MARCHF7, MARK2, MARK2P9, MARK3, MARS1, MAS1, MASP2, MAST1, MAST2, MAST3, MAST4, MAT2A, MATCAP2, MATN2, MATR3, MAU2, MAX, MAZ, MB, MBD1, MBD2, MBD3L1, MBD4, MBD5, MBD6,
MBNL2, MBNL3, MBOAT2, MBOAT7, MBP, MBTD1, MBTPS1, MBTPS2, MC4R, MCAM, MCAT, MCCC1, MCCC2, MCF2L, MCF2L2, MCHR1, MCM10, MCM2, MCM3, MCM5, MCM9, MCMDC2, MCOLN1, MCOLN3, MCTP1,
MCTP2, MCTS1, MCU, MDFIC, MDGA1, MDGA2, MDH1, MDH1B, MDH2, MDK, MDM2, MDN1, MDS2, ME3, MEA1, MECOM, MED10, MED12, MED13L, MED14, MED15, MED16, MED23, MED24, MED25,
MED26, MED27, MED29, MED31, MED6, MED8, MEF2A, MEF2B, MEF2D, MEG9, MEGF11, MEGF9, MEI1, MEIS1, MEIS1-AS3, MELTF, MELTF-AS1, MEP1B, MESP2, MEST, MET, METAP1D, METAP2, METRN, METTL1,
METTL16, METTL24, METTL26, METTL4, METTL6, METTL8, MEX3B, MFAP3, MFAP4, MFF, MFGE8, MFSD1, MFSD2B, MGA, MGAT1, MGAT2, MGC15885, MGC16142, MGC20647, MGLL, MGMT, MGST1, MGST3, MIA3, MIAT,
MIB2, MICAL2, MICAL3, MICALL2, MICOS10P1, MICOS13, MICU1, MID1, MID1IP1, MIDN, MIGA2, MIIP, MIMT1, MINAR2, MINDY2, MINDY4, MINK1, MINPP1, MIOS, MIOX, MIP, MIR1-1, MIR1-2, MIR100, MIR101-1,
MIR103A2, MIR103B1, MIR103B2, MIR107, MIR10B, MIR1178, MIR1193, MIR1200, MIR1203, MIR1204, MIR1206, MIR1228, MIR1229, MIR124-2, MIR124-3, MIR1244-2, MIR1247, MIR1249, MIR1250, MIR1253, MIR1256, MIR1258, MIR125B1, MIR1262, MIR1272,
MIR1278, MIR128-1, MIR128-2, MIR1286, MIR1289-2, MIR129-1, MIR1301, MIR1322, MIR133A1, MIR135A2, MIR136, MIR142, MIR1468, MIR146A, MIR147A, MIR148A, MIR149, MIR16-1, MIR181A1HG, MIR181A2, MIR181B2, MIR182, MIR183, MIR185, MIR186,
MIR187, MIR190A, MIR190B, MIR1911, MIR192, MIR194-1, MIR196A1, MIR1976, MIR199A1, MIR19B1, MIR200A, MIR2053, MIR2054, MIR205HG, MIR208B, MIR21, MIR210, MIR211, MIR2110, MIR2114, MIR216A, MIR218-1, MIR218-2, MIR22, MIR223,
MIR2278, MIR22HG, MIR2355, MIR2392, MIR2681, MIR26A1, MIR296, MIR29A, MIR30A, MIR30C1, MIR30C2, MIR30E, MIR31, MIR3115, MIR3119-1, MIR3119-2, MIR3124, MIR3128, MIR3138, MIR3141, MIR3146, MIR3152, MIR3155A, MIR3158-1, MIR3158-2,
MIR3167, MIR3170, MIR3183, MIR3191, MIR3196, MIR32, MIR320B1, MIR320C1, MIR320C2, MIR326, MIR335, MIR33A, MIR33B, MIR346, MIR34A, MIR3529, MIR3605, MIR3622A, MIR3652, MIR3653, MIR3659, MIR365B, MIR3662, MIR3667HG, MIR3668,
MIR3677, MIR3678, MIR3691, MIR3692, MIR375, MIR377, MIR378C, MIR378E, MIR379, MIR381, MIR383, MIR3909, MIR3914-1, MIR3935, MIR3973, MIR3975, MIR421, MIR4253, MIR4254, MIR4257, MIR4261, MIR4263, MIR4265, MIR4266, MIR4269,
MIR4270, MIR4276, MIR4277, MIR4278, MIR4279, MIR4280, MIR4281, MIR4285, MIR4289, MIR4292, MIR4294, MIR4295, MIR4298, MIR4301, MIR4302, MIR4303, MIR4308, MIR4317, MIR4319, MIR4320, MIR4323, MIR4330, MIR4427, MIR4432, MIR4434,
MIR4435-1, MIR4436B1, MIR4437, MIR4439, MIR4443, MIR4456, MIR4464, MIR4466, MIR4467, MIR4469, MIR4471, MIR4472-2, MIR4473, MIR4475, MIR4476, MIR4478, MIR448, MIR4480, MIR4484, MIR4486, MIR4489, MIR4498, MIR4499, MIR4503, MIR4505,
MIR4513, MIR4515, MIR4516, MIR4518, MIR4521, MIR4529, MIR4531, MIR4533, MIR4534, MIR4535, MIR455, MIR4636, MIR4640, MIR4642, MIR4643, MIR4650-1, MIR4650-2, MIR4656, MIR4658, MIR4664, MIR4666A, MIR4672, MIR4679-1, MIR4681, MIR4684,
MIR4686, MIR4687, MIR4688, MIR4692, MIR4694, MIR4695, MIR4705, MIR4711, MIR4714, MIR4725, MIR4726, MIR4729, MIR4730, MIR4731, MIR4733, MIR4734, MIR4740, MIR4742, MIR4743, MIR4744, MIR4747, MIR4748, MIR4749, MIR4754, MIR4755,
MIR4756, MIR4758, MIR4768, MIR4770, MIR4778, MIR4781, MIR4782, MIR4783, MIR4785, MIR4793, MIR4798, MIR4799, MIR4801, MIR4802, MIR4803, MIR483, MIR484, MIR487A, MIR489, MIR494, MIR495, MIR496, MIR5003, MIR5008, MIR502,
MIR503, MIR505, MIR506, MIR5088, MIR5094, MIR5100, MIR514A1, MIR514A2, MIR5186, MIR5188, MIR5190, MIR5191, MIR5193, MIR5194, MIR5196, MIR539, MIR541, MIR548AA2, MIR548AC, MIR548AP, MIR548AR, MIR548AU, MIR548AV, MIR548B, MIR548D2,
MIR548F3, MIR548H3, MIR548N, MIR553, MIR556, MIR557, MIR5580, MIR5581, MIR5582, MIR5587, MIR559, MIR567, MIR568, MIR5684, MIR5685, MIR5689, MIR569, MIR5691, MIR5693, MIR5698, MIR5700, MIR5702, MIR578, MIR586, MIR589,
MIR590, MIR591, MIR592, MIR593, MIR601, MIR603, MIR605, MIR614, MIR618, MIR622, MIR623, MIR631, MIR635, MIR641, MIR645, MIR647, MIR648, MIR651, MIR656, MIR657, MIR660, MIR661, MIR665, MIR670, MIR711,
MIR770, MIR873, MIR874, MIR876, MIR920, MIR92B, MIR933, MIR934, MIR936, MIR937, MIR940, MIR942, MIR944, MIRLET7B, MIRLET7BHG, MIRLET7F2, MIRLET7I, MIS12, MIS18BP1, MISFA, MITD1, MITF, MIX23, MKI67, MKLN1,
MKNK1, MKNK1-AS1, MLANA, MLC1, MLF2, MLH1, MLIP, MLLT10, MLLT11, MLLT6, MLN, MLPH, MLST8, MLXIP, MMAA, MMAB, MMACHC, MMADHC, MMD, MME, MMEL1, MMP19, MMP2, MMP26, MMP28,
MMP7, MMS22L, MNMIP1, MNX1, MOB2, MOB4, MOBP, MOCOS, MOGAT2, MOK, MON1A, MORC2-AS1, MORN1, MORN3, MORN4, MOSPD2, MOV10, MOV10L1, MPC1, MPDU1, MPDZ, MPG, MPHOSPH6, MPHOSPH8, MPHOSPH9,
MPL, MPP2, MPP3, MPP4, MPPE1, MPPED1, MPRIP, MPZL1, MRAS, MRC1, MRC2, MRFAP1L1, MRGPRF, MRGPRG, MRLN, MRM1, MRM3, MRO, MROH1, MROH2B, MROH6, MROH7, MRPL10, MRPL13, MRPL16,
MRPL2, MRPL23-AS1, MRPL28, MRPL33, MRPL40, MRPL42, MRPL44, MRPL47, MRPL52, MRPL55, MRPS11, MRPS18A, MRPS27, MRPS31, MRPS9, MRRF, MRTFA, MRTFB, MS4A1, MS4A13, MSANTD1, MSC, MSGN1, MSH4, MSH5-SAPCD1,
MSH6, MSL1, MSLN, MSMB, MSMP, MSN, MSR1, MSRB2, MST1R, MSX2, MT-TA, MT1A, MT1B, MT1H, MT2A, MT4, MTA2, MTAP, MTARC1, MTBP, MTCH2, MTCL2, MTFR1, MTFR1L, MTFR2,
MTG1, MTHFD1L, MTHFD2L, MTHFR, MTHFS, MTM1, MTMR1, MTMR10, MTMR11, MTMR14, MTMR8, MTNR1A, MTO1, MTOR, MTPAP, MTREX, MTRF1L, MTSS2, MTUS1, MTUS2, MUC1, MUC15, MUC17, MUC19, MUC2,
MUC21, MUC3A, MUC3B, MUC4, MUC5B, MUC6, MUCL3, MUS81, MUSK, MUSTN1, MUTYH, MVB12B, MX2, MXD1, MXD4, MXRA7, MYADML, MYB, MYBPC1, MYBPC2, MYBPC3, MYBPH, MYBPHL, MYC, MYCN,
MYCNOS, MYF5, MYH10, MYH11, MYH16, MYH2, MYH6, MYH7B, MYH9, MYL12A, MYL12B, MYL3, MYL4, MYL5, MYL6B, MYLIP, MYLK, MYO15A, MYO15B, MYO16, MYO18A, MYO18B, MYO19, MYO1B, MYO1C,
MYO1D, MYO1G, MYO1H, MYO3B, MYO5A, MYO5C, MYO7A, MYO7B, MYOCD, MYOD1, MYOF, MYOG, MYOM3, MYOT, MYSM1, MYT1, MYT1L, MYZAP, MZB1, MZF1, MZT1, N4BP1, N4BP2L2, N4BP3, NAA10,
NAA38, NAA60, NAAA, NAALAD2, NAALADL1, NAALADL2, NAB2, NACA, NACC2, NADK, NAE1, NAIF1, NAIP, NALCN, NALCN-AS1, NALF2, NAMA, NANOS1, NANS, NAP1L4, NAP1L5, NAPA, NAPA-AS1, NAPG, NAT1,
NAT10, NAV1, NAV2, NAV2-AS4, NAV3, NBEA, NBEAL2, NBL1, NBR1, NCALD, NCAM1, NCAM2, NCAN, NCAPD3, NCBP3, NCDN, NCEH1, NCK1, NCKAP1, NCKAP1L, NCKAP5, NCKIPSD, NCOA3, NCOA4, NCOA5,
NCOA6, NCOA7, NCOR1, NCOR2, NCR2, NCS1, NCSTN, NDFIP1, NDFIP2, NDFIP2-AS1, NDRG2, NDRG4, NDST1, NDST3, NDUFA10, NDUFA12, NDUFA6-DT, NDUFA7, NDUFA8, NDUFA9, NDUFAB1, NDUFAF5, NDUFAF6, NDUFS2, NDUFS3,
NDUFS7, NDUFS8, NDUFV2, NEAT1, NEB, NEBL-AS1, NECAB2, NECAP1, NECAP2, NECTIN1, NEDD4, NEDD4L, NEDD8, NEFH, NEFM, NEIL2, NEIL3, NEK10, NEK2, NEK5, NEK6, NEK7, NELFCD, NELL1, NELL2,
NEMP2, NEO1, NETO1, NEU1, NEU2, NEURL1B, NEURL2, NEURL3, NEURL4, NEUROD4, NEUROG3, NF1, NF2, NFASC, NFATC2, NFATC3, NFATC4, NFE2L1, NFIA, NFIB, NFIX, NFKB2, NFKBIB, NFKBIL1, NFKBIZ,
NFRKB, NFYA, NFYC, NGDN, NGEF, NGF, NGLY1, NHEJ1, NHERF2, NHLH2, NHLRC1, NHP2, NHS, NHSL1, NHSL1-AS1, NHSL2, NHSL3, NID2, NIN, NINJ2, NINL, NIPAL1, NIPAL3, NISCH, NKAIN1,
NKIRAS2, NKRF, NKX2-1, NKX2-4, NKX2-5, NKX2-6, NKX2-8, NLE1, NLGN1, NLGN2, NLK, NLN, NLRC5, NLRP3, NMB, NMBR, NMD3, NME2, NME6, NME9, NMI, NMNAT2, NMRAL2P, NMT1, NMU,
NMUR2, NOC3L, NOD1, NODAL, NOG, NOL11, NOL3, NOL4, NOL6, NOL8, NOL9, NOLC1, NOMO1, NOMO2, NOMO3, NONO, NOP14, NOP16, NOS1AP, NOS2, NOS3, NOSTRIN, NOTO, NOVA1, NOX4,
NOXO1, NPAS1, NPAS2, NPAS3, NPC1, NPEPL1, NPEPPS, NPFF, NPFFR2, NPHP1, NPHP3-ACAD11, NPHP4, NPHS2, NPM3, NPPA, NPPC, NPR1, NPR2, NPRL3, NPS, NPSR1, NPSR1-AS1, NPVF, NPY, NPY2R,
NPY5R, NPY6RP, NR0B1, NR1I3, NR2C2, NR2C2AP, NR2E3, NR2F2, NR2F2-AS1, NR3C1, NR4A1, NR4A3, NR5A2, NR6A1, NRAD1, NRADDP, NRAP, NRBP1, NRDC, NRDE2, NRG1, NRG3, NRIP2, NRIP3, NRK,
NRL, NRON, NRP1, NRXN2, NRXN3, NSA2, NSD1, NSD2, NSD3, NSDHL, NSG1, NSG2, NT5C1A, NT5C1B-RDH14, NT5DC2, NT5DC3, NT5DC4, NTAN1, NTAQ1, NTF3, NTHL1, NTM, NTNG2, NTPCR, NTRK1,
NTRK2, NTRK3, NTRK3-AS1, NTSR2, NUB1, NUBPL, NUCB2, NUDT1, NUDT10, NUDT13, NUDT14, NUDT21, NUDT6, NUDT9, NUDT9P1, NUMA1, NUP107, NUP153, NUP155, NUP188, NUP205, NUP210, NUP210P1, NUP214, NUP35,
NUP37, NUP50, NUP85, NUP93, NUP98, NUSAP1, NUTF2, NWD1, NXF3, NXF4, NXN, NXPE1, NXPH1, NXT1, NYAP2, NYNRIN, NYX, OAS2, OBI1-AS1, OBSCN, OBSL1, OCEL1, OCIAD1, OCLN, OCM,
OCM2, OCRL, ODF2, ODF2L, ODF4, OFCC1, OFD1, OGA, OGDH, OGDHL, OGFRL1, OGT, OIP5, OLFM1, OLFM2, OLFM4, OLFML2A, OLIG3, OOEP, OPA3, OPALIN, OPHN1, OPLAH, OPN5, OPRK1,
OPRL1, OPRM1, OR10AD1, OR10H5, OR10J1, OR10K2, OR10V2P, OR10X1, OR11H4, OR13C8, OR13H1, OR13J1, OR1C1, OR1E1, OR1F1, OR1Q1, OR1S1, OR1S2, OR2AG1, OR2AG2, OR2AP1, OR2B11, OR2T1, OR2T11, OR2W3,
OR2W5, OR4A47, OR4B1, OR4C13, OR4C15, OR4D1, OR4D9, OR4K14, OR4S1, OR4S2, OR51A7, OR51B4, OR51B6, OR51D1, OR51E1, OR51I1, OR51M1, OR51T1, OR52B2, OR52H1, OR52I1, OR52K2, OR52M1, OR52W1, OR52Z1,
OR5AK4P, OR5AN1, OR5AR1, OR5AS1, OR5D18, OR5E1P, OR5M11, OR5P2, OR5P3, OR5T2, OR6B1, OR6B2, OR6B3, OR6N2, OR6V1, OR6Y1, OR8A1, OR8B12, OR8B8, OR8D1, OR8H1, OR8H2, OR8H3, OR8I2, OR8K3,
OR8U8, OR9A2, OR9A4, OR9I1, ORAI2, ORAI3, ORC4, ORC5, ORMDL3, OSBP, OSBP2, OSBPL10-AS1, OSBPL1A, OSBPL2, OSBPL5, OSBPL9, OSER1-DT, OSGIN1, OSMR, OSR1, OST4, OSTC, OSTF1, OTC, OTOF,
OTOG, OTOGL, OTOP3, OTP, OTUB2, OTUD4, OTUD5, OTUD7A, OTULINL, OVCH2, OVOL1, OVOS2P, OXA1L, OXER1, OXR1, P2RX4, P2RX5, P2RY12, P2RY14, P2RY2, P2RY6, P3H1, P3H2, P4HA3, P4HB,
PA2G4, PAAF1, PABPC1, PABPC1L, PABPC5, PACC1, PACRGL, PACSIN1, PACSIN3, PADI1, PADI4, PADI6, PAF1, PAFAH1B1, PAFAH1B2, PAG1, PAGE4, PAK3, PAK4, PAK6, PALD1, PALLD, PALM, PALM2AKAP2, PALS2,
PAM, PAM16, PANK4, PANX2, PANX3, PAPLN, PAPOLA, PAPPA, PAPPA2, PAPSS2, PAQR3, PAQR4, PAQR5, PARD3, PARD6B, PARM1, PARN, PARP10, PARP14, PARP2, PARP4, PARP6, PARVA, PARVB, PARVG,
PASK, PATJ, PATL1, PATL2, PAX2, PAX4, PAX5, PAX8, PAX9, PBK, PBRM1, PBX1, PBX3, PBXIP1, PC, PCAT1, PCBP1-AS1, PCBP2, PCBP3, PCDH11X, PCDH15, PCDH8, PCDHA10, PCDHA7, PCDHB6,
PCDHGC5, PCGF2, PCIF1, PCK1, PCK2, PCM1, PCMT1, PCNA-AS1, PCNX1, PCNX2, PCNX3, PCOLCE-AS1, PCOLCE2, PCP4, PCSK2, PCSK5, PCSK6, PCSK7, PCSK9, PCYOX1L, PCYT1B, PDCD10, PDCD2L, PDCD6, PDCD6IP,
PDE12, PDE1A, PDE1B, PDE2A, PDE3A, PDE3B, PDE4A, PDE4B, PDE4DIP, PDE6B, PDE6H, PDE7A, PDE8A, PDE8B, PDE9A, PDF, PDGFRB, PDGFRL, PDHA1, PDHA2, PDIA2, PDIK1L, PDPR, PDSS1, PDSS2,
PDXDC1, PDXK, PDZD11, PDZD2, PDZD4, PDZD7, PDZK1, PDZK1IP1, PDZRN4, PEAK1, PEAR1, PEBP1, PEBP4, PECR, PEF1, PELO, PEMT, PENK, PER1, PER2, PER3, PERP, PES1, PET117, PEX11G,
PEX12, PEX14, PEX16, PEX26, PEX5L, PFAS, PFDN1, PFDN5, PFKFB1, PFKFB2, PFKFB3, PFKL, PFKM, PFKP, PFN1, PFN3, PGA3, PGA5, PGAM1, PGAP3, PGBD2, PGBDF, PGBP, PGC, PGCKA1,
PGF, PGGHG, PGGT1B, PGK1, PGLYRP1, PGM1, PGM2, PGM2L1, PGRMC1, PHACTR1, PHACTR3, PHACTR4, PHAF1, PHB2, PHC2, PHC3, PHETA1, PHEX, PHEX-AS1, PHF12, PHF14, PHF2, PHF20, PHF20L1, PHF21A,
PHF23, PHF3, PHF6, PHF8, PHGR1, PHKA2, PHLDB1, PHLDB2, PHLPP2, PHOSPHO1, PHOSPHO2, PHOSPHO2-KLHL23, PHOX2B, PHRF1, PHTF1, PHTF2, PHYHIPL, PI15, PI16, PI4K2A, PI4K2B, PI4KA, PIAS2, PIAS3, PIBF1,
PICALM, PIEZO1, PIEZO2, PIGC, PIGH, PIGK, PIGP, PIGQ, PIGU, PIGV, PIK3C2A, PIK3C2G, PIK3CD, PIK3CG, PIK3IP1, PIK3R1, PIKFYVE, PILRA, PIMREG, PINK1, PINX1, PIP4K2B, PIP4P1, PIP5K1A, PIP5K1B,
PIP5K1C, PIPSL, PIR, PIRT, PISD, PITPNA, PITPNB, PITPNC1, PITPNM1, PITPNM2, PITX1, PIWIL2, PIWIL4, PJA2, PKD1L1, PKD2L1, PKDREJ, PKHD1, PKIA, PKIB, PKM, PKN1, PKN2, PKNOX2, PKP3,
PKP4, PLA2G15, PLA2G2A, PLA2G2C, PLA2G2E, PLA2G4B, PLA2G4E, PLA2G4F, PLA2G6, PLAA, PLAAT3, PLAAT4, PLAGL2, PLAU, PLB1, PLBD2, PLCB1, PLCB2, PLCB3, PLCB4, PLCD1, PLCD3, PLCE1, PLCE1-AS1, PLCG1,
PLCG2, PLCH2, PLCL2, PLCXD2, PLCZ1, PLD1, PLD3, PLEKHA2, PLEKHA3, PLEKHA4, PLEKHA5, PLEKHA6, PLEKHA7, PLEKHA8, PLEKHB1, PLEKHB2, PLEKHD1, PLEKHF1, PLEKHG1, PLEKHG2, PLEKHG3, PLEKHG5, PLEKHG7, PLEKHH1, PLEKHM1
